# Positive Regulation of Cytoskeleton Organization (GO:0051495)

Organism: Homo sapiens
Source: Enrichr library GO Biological Process 2026
Set type: genes annotated to a Gene Ontology biological process
Resource: http://www.geneontology.org/

Genes (76):
ALOX15, ARF6, BAIAP2, BAIAP2L1, BAIAP2L2, BIN1, BMP10, C15orf62, CARMIL1, CCL11, CCL21, CCL24, CCL26, CCR7, CDC42EP1, CDC42EP2, CDC42EP3, CDC42EP4, CDC42EP5, CFL2, CPAP, CRACD, CSF3, CTTN, CX3CL1,
DYNC1H1, EDN1, EVL, F2RL1, FCHSD1, FCHSD2, FER, GPSM2, GSN, HCK, KATNBL1, LIMA1, LIMK1, LMOD1, LMOD2, MTSS1, MYLK3, NCK1, NCK2, NCKAP1, NCKAP1L, NES, NUMA1, NUP62, P2RX7,
PDXP, PFDN2, PFN1, PFN2, PFN3, PLEK, PLK4, PLXNA3, PRKCE, PROX1, PTK2B, PYCARD, SASS6, SCIN, SEMA5A, SNX9, SORBS3, SPAG5, STIL, SYNPO, SYNPO2, SYNPO2L, TENM1, VASP, VIL1,
WHAMM
